# WNK4 (WNK lysine deficient protein kinase 4)

Organism: Homo sapiens
Source: KEA3, PhosphoSitePlus 2021 library
Content: substrates from PhosphoSitePlus

Substrates (3):
CLDN7, SLC12A3, WNK4
